Organism: Homo sapiens
Source: Human Phenotype Ontology gene annotations

Genes with this phenotype in their diseases (3):
- GBA1 (glucosylceramidase beta 1): Gaucher disease-ophthalmoplegia-cardiovascular calcification syndrome (ORPHA:2072, very rare)
- PRKAR1A (protein kinase cAMP-dependent type I regulatory subunit alpha): Familial atrial myxoma (ORPHA:615, occasional); familial atrial myxoma (OMIM:255960)
- SPINK5 (serine peptidase inhibitor Kazal type 5): Netherton syndrome (OMIM:256500, 1/1)

Phenotype: Bacterial endocarditis
A bacterial infection of the endocardium, the inner layer of the heart, which usually involves the heart valves.
Identifier: HP:0006689
Synonyms: Infective endocarditis
Parent terms: is a Endocarditis
